Organism: Xenopus tropicalis
Source: Gene Ontology annotations
Aspect: cellular component
Evidence codes: IBA biological aspect of ancestor

Genes annotated directly: part of, IBA (6):
- LOC100488176 (UDP-glucuronosyltransferase 3A1-like)
- LOC100488328
- LOC100497193 (UDP-glucuronosyltransferase 3A1)
- LOC100497037 (UDP-glucuronosyltransferase 3A1)
- alg14 (ALG14, UDP-N-acetylglucosaminyltransferase subunit)
- ugt3a2 (UDP glycosyltransferase 3 family, polypeptide A2)

GO term: UDP-N-acetylglucosamine transferase complex
A multienzyme, heterooligomeric complex involved in dolichyl-linked oligosaccharide synthesis. In yeast the complex is composed of Alg7p, which catalyzes the first step (GlcNAc1-PP-Dol from dolichol-phosphate and UDP-GlcNAc), and Alg13p plus Alg14p, the catalytic and anchoring subunits respectively, which together catalyze the second step (GlcNAc2-PP-dolichol from GlcNAc1-PP-Dol and UDP-GlcNAc) of dolichyl-linked oligosaccharide synthesis.
Identifier: GO:0043541
Parent terms: is a transferase complex, transferring phosphorus-containing groups; is a membrane protein complex; is a endoplasmic reticulum protein-containing complex; part of endoplasmic reticulum membrane
